Organism: Mus musculus
Source: MSigDB 2026.2.Mm, Mammalian Phenotype Ontology

Members (17):
- Hhip (Hedgehog-interacting protein)
- Hipk3 (homeodomain interacting protein kinase 3)
- Dach1 (dachshund family transcription factor 1)
- Ppm1d (protein phosphatase 1D magnesium-dependent, delta isoform)
- Wdr13 (WD repeat domain 13)
- Pgr (progesterone receptor)
- Slc8a1 (solute carrier family 8 (sodium/calcium exchanger), member 1)
- Cacna1d (calcium channel, voltage-dependent, L type, alpha 1D subunit)
- Ripply3 (ripply transcriptional repressor 3)
- Aldh1b1 (aldehyde dehydrogenase 1 family, member B1)
- Atf4 (activating transcription factor 4)
- Mir184 (microRNA 184)
- Cadm1 (cell adhesion molecule 1)
- Pttg1 (pituitary tumor-transforming gene 1)
- Mapk14 (mitogen-activated protein kinase 14)
- Sgpp2 (sphingosine-1-phosphate phosphatase 2)
- Gcgr (glucagon receptor)

Set: MP_ABNORMAL_PANCREATIC_BETA_CELL_PROLIFERATION
anomaly in the ability of the cells that secrete insulin and are located towards the center of the islets of Langerhans in the pancreas to undergo expansion by cell division
Exact source: MP:0011818
